# granulocyte

Organism: Danio rerio
Source: FishEnrichr library Phenotype GeneRIF Predicted zscore
Set type: genes predicted for the term from their co-expression with genes already linked to it

Genes (95):
- cldnb (claudin b)
- notch2 (notch receptor 2)
- scinla (scinderin like a)
- creb3l2 (cAMP responsive element binding protein 3 like 2)
- scinlb (scinderin like b)
- slc12a10.2 (solute carrier family 12 member 10, tandem duplicate 2)
- gpr132b (G protein-coupled receptor 132b)
- mvp (major vault protein)
- apol1 (apolipoprotein L1)
- nme2b.1 (NME/NM23 nucleoside diphosphate kinase 2b, tandem duplicate 1)
- upk3b (uroplakin 3b)
- hmgcs1 (3-hydroxy-3-methylglutaryl-CoA synthase 1 (soluble))
- col1a1b (collagen, type I, alpha 1b)
- arl6ip1 (ARL6 interacting reticulophagy regulator 1)
- pmaip1 (phorbol-12-myristate-13-acetate-induced protein 1)
- foxq1a (forkhead box Q1a)
- dhrs9 (dehydrogenase/reductase 9)
- tp63 (tumor protein p63)
- il6 (interleukin 6 (interferon, beta 2))
- caspa (caspase a)
- lum (lumican)
- ahr2 (aryl hydrocarbon receptor 2)
- npsn (nephrosin)
- cap1 (cyclase associated actin cytoskeleton regulatory protein 1)
- mmp25b (matrix metallopeptidase 25b)
- ponzr1 (plac8 onzin related protein 1)
- anxa4 (annexin A4)
- optn (optineurin)
- foxi3a (forkhead box I3a)
- rasgrp4 (RAS guanyl releasing protein 4)
- erg (ETS transcription factor ERG)
- tnfb (tumor necrosis factor b (TNF superfamily, member 2))
- selp (selectin P)
- itgav (integrin subunit alpha V)
- jag1b (jagged canonical Notch ligand 1b)
- acvrl1 (activin A receptor like type 1)
- rgs2 (regulator of G protein signaling 2)
- erbb3a (erb-b2 receptor tyrosine kinase 3a)
- grhl1 (grainyhead like transcription factor 1)
- spi1b (Spi-1 proto-oncogene b)
- myb (MYB proto-oncogene, transcription factor)
- ptgs2a (prostaglandin-endoperoxide synthase 2a)
- snx5 (sorting nexin 5)
- ctsk (cathepsin K)
- tmsb4x (thymosin beta 4 X-linked)
- fli1rs (Fli-1 proto-oncogene, ETS transcription factor-related sequence)
- il1b (interleukin 1, beta)
- anxa3a (annexin A3a)
- runx3 (RUNX family transcription factor 3)
- entpd1 (ectonucleoside triphosphate diphosphohydrolase 1)
- cfl1l (cofilin 1 (non-muscle), like)
- cebp1 (CCAAT/enhancer binding protein (C/EBP) 1)
- itga6b (integrin subunit alpha 6b)
- wasb (WASP actin nucleation promoting factor b)
- rab1ab (RAB1A, member RAS oncogene family b)
- klf2b (KLF transcription factor 2b)
- sox4b (SRY-box transcription factor 4b)
- ccm2 (CCM2 scaffold protein)
- gadd45aa (growth arrest and DNA damage inducible alpha a)
- ak2 (adenylate kinase 2)
- dlx3b (distal-less homeobox 3b)
- rbp7a (retinol binding protein 7a, cellular)
- rhbg (Rh family B glycoprotein)
- spint1a (serine peptidase inhibitor, Kunitz type 1 a)
- aqp3a (aquaporin 3a)
- mpx (myeloid-specific peroxidase)
- cxcl11.1 (C-X-C motif chemokine ligand 11, tandem duplicate 1)
- slc7a7 (solute carrier family 7 member 7)
- jupa (junction plakoglobin a)
- ifi30a (IFI30 lysosomal thiol reductase a)
- gcm2 (GCM transcription factor 2)
- aldh8a1 (aldehyde dehydrogenase 8 family, member A1)
- tfec (transcription factor EC)
- cd2ap (CD2 associated protein)
- trpv1 (transient receptor potential cation channel, subfamily V, member 1)
- rac2 (Rac family small GTPase 2)
- itgb3a (integrin subunit beta 3a)
- capzb (capping actin protein of muscle Z-line subunit beta)
- clcn2c (chloride voltage-gated channel 2c)
- pax9 (paired box 9)
- cldne (claudin e)
- cnn2 (calponin 2)
- cebpa (CCAAT enhancer binding protein alpha)
- myh9a (myosin, heavy chain 9a, non-muscle)
- pitpnaa (phosphatidylinositol transfer protein, alpha a)
- id3 (inhibitor of DNA binding 3)
- gpr84 (G protein-coupled receptor 84)
- cxcl8a (C-X-C motif chemokine ligand 8a)
- tnfrsf1a (tumor necrosis factor receptor superfamily, member 1a)
- foxq1b (forkhead box Q1b)
- atp1a1a.2 (ATPase Na+/K+ transporting subunit alpha 1a, tandem duplicate 2)
- cxcl8b.1 (C-X-C motif chemokine ligand 8b, tandem duplicate 1)
- cxcr4b (C-X-C motif chemokine receptor 4b)
- csf3a (colony stimulating factor 3 (granulocyte) a)
- pak2a (p21 protein (Cdc42/Rac)-activated kinase 2a)
